Organism: Xenopus tropicalis
Source: Alliance of Genome Resources disease annotations
Further genes annotated only to more specific terms: 318
Evidence codes: IEA electronic annotation

Associated genes (1):
- bmp4 (bone morphogenetic protein 4): marker via orthology, IEA based on Bmp4 (Rno)

Disease: cranial nerve disease
A neuropathy that is located in one of the twelve cranial nerves.
Identifier: DOID:5656
Synonyms: cranial nerve diseases; cranial nerve disorder; cranial nerve disorders; Cranial Neuropathies; Cranial Neuropathy; disorder of cranial nerve
Parent terms: is a neuropathy
Child terms with annotated genes: Vagus nerve disease (2); vestibulocochlear nerve disease (21); ocular motility disease (78); facial nerve disease (54); optic nerve disease (180); glossopharyngeal nerve disease (23); olfactory nerve disease (1); trigeminal nerve disease (5); third cranial nerve disease (1); Cranial Nerve Neoplasms (2)
